Transcription factor: ARID2 (AT-rich interaction domain 2)
Species: Homo sapiens
Database: ChEA3 tissue library, other lower GI
Content: genes co-expressed with the factor in samples of this tissue

Co-expressed genes (300):
BLTP1, SCAF8, USP34, RNF169, ZBED6, ASH1L, STAG1, FER, ATF7IP, NF1, ZZZ3, TET2, DICER1, MGA, ICE1, SETX, RALGAPA1, RLIM, TRIP12, DMXL1, LRP6, MED13, RTTN, AQR, UBR1,
HECTD1, UBR3, CLASP2, AC092881.1, JMJD1C, PHF3, SETD2, ZNF644, RIF1, BRWD1, DYRK1A, TRAPPC11, DST, RP11-536C10.3, CAND1, ZNF451, FBXL4, DENND4C, DOP1A, BRD10, USP24, RICTOR, UBR5, SMCHD1, KLHL11,
ERCC6, SPG11, PDS5A, ZNF638, N4BP2, KIDINS220, ERCC6L2, ATP7A, NCBP1, BMPR1A, RAB3GAP2, CPLANE1, ANKRD50, ANAPC1, SMAD2, ZFYVE9, ZNF148, ZBTB37, MYCBP2, ZNF518B, SNX13, AHCTF1, MKLN1, DYNC2H1, TASOR2,
ZNF484, TPR, MSH6, ZMYM4, PHF20L1, ANKRD17, BIRC6, ARHGAP5, ATAD2B, RAPGEF2, ZNF407, WDR7, ATG2B, ARFGEF1, TAS2R30, RLF, PPIP5K2, MBD5, ALMS1, EPC2, PIK3C3, NUP205, ATM, DIP2B, XPO4,
SP3, PCM1, CLTC, TOPBP1, TAS2R15P, TPP2, EPG5, MON2, RBM12, LATS1, FBXO38, TAS2R64P, TOGARAM1, QSER1, WAPL, HACE1, BLTP3B, CDK13, RC3H1, UBE3A, MIB1, RELCH, RYK, ATE1, TRIP11,
POLA1, PRDM5, OTULIN, DDHD1, NHLRC2, ZNF81, DOCK7, NUP133, CHD1, TBL1XR1, RAPGEF6, PRR14L, POU2F1, APC, SOS2, NIPBL, ACAP2, ZDBF2, REPS1, CLOCK, ZC3H11D, ZNF594, KLF12, USP37, TTC3,
PPP6R3, TAS2R46, MATR3, ZFX, NRIP1, HBS1L, EXOC2, ZMYM2, TNKS, TRPM7, CEP192, NPAT, RO60, SPRED1, BMPR2, ZYG11B, KNTC1, PIK3R4, PTPN4, DDX18P1, ARL5A, MYO9A, RANBP2, NSD1, MALT1,
FGD6, XRCC5, CEP170, PHC3, ERBIN, ZNF460, ZC3H11A, DNAJC13, CDK17, MAP2K4, ZNF207, ASCC3, CCDC88A, BRWD3, SEC24B, RPS6KC1, ZNF678, LRBA, LIN7C, MDN1, UBR2, ARHGEF12, CRYBG3, RASA1, PGAP1,
CLN5, PIAS2, SMAD4, INVS, SBNO1, MED23, MPDZ, RFX7, EIF4G2, ZNF280D, MRTFB, BBS9, ZNF45, CDC42BPA, ARIH1, CSDE1, LNPEP, TAS2R50, HERC1, ADNP, GPATCH2L, UNC80, ZNF780A, TET1, FNIP1,
FOCAD, DIS3, PRKDC, SRD5A1, ARHGAP28, LIN54, PIK3C2A, MYO1B, ZNF776, ZNF462, NCOA2, BRAF, RABEP1, NIN, AFF4, RB1CC1, ZSCAN30, CACHD1, ZNF91, NEGR1, SMG1P3, CLASP1, BPTF, PBRM1, HEATR5B,
MRPS30, RAB11FIP1P1, ANKIB1, PUS7L, NUP160, LTN1, MEX3C, KDM5B, B3GALT2, KLHL15, TENT2, PSMD10P1, SMG1, KDM6A, ARID1B, ZNF12, CHD9, ATF2, KIAA0825, PCNX4, ITPR2, ZNF254, KMT2A, PSME4, ZNF800,
MLH3, AC073052.1, ALS2, ZNF587B, MAB21L3, RGPD6, LCLAT1, AKAP11, ZC3H14, ZNF124, CKAP5, GNAI3, PIK3CA, PANK3, ZNF134, DENND4A, PTPRG, RP11-5N19.3, AC000367.1, RBL1, ECPAS, LNPK, CYB5R4, AL023806.1, CUL3
